Organism: Homo sapiens
Source: Enrichr library PheWeb 2019
Set type: genes mapped to variants associated with a trait
Resource: http://pheweb.sph.umich.edu/

Genes (24):
- RGPD3 (RANBP2 like and GRIP domain containing 3)
- TNFSF10 (TNF superfamily member 10)
- HTR1A (5-hydroxytryptamine receptor 1A)
- SLC6A14 (solute carrier family 6 member 14)
- NDUFA12 (NADH:ubiquinone oxidoreductase subunit A12)
- HMGB1 (high mobility group box 1)
- IL21 (interleukin 21)
- NCKAP5 (NCK associated protein 5)
- GRB10 (growth factor receptor bound protein 10)
- PTPN5 (protein tyrosine phosphatase non-receptor type 5)
- DIAPH3 (diaphanous related formin 3)
- SLIT3 (slit guidance ligand 3)
- KCNU1 (potassium calcium-activated channel subfamily U member 1)
- RP11-195B21.3
- HOXC6 (homeobox C6)
- ARHGAP42 (Rho GTPase activating protein 42)
- HOPX (HOP homeobox)
- NDUFAF6 (NADH:ubiquinone oxidoreductase complex assembly factor 6)
- RP11-834C11.12
- CACNA2D1 (calcium voltage-gated channel auxiliary subunit alpha2delta 1)
- SMURF2 (SMAD specific E3 ubiquitin protein ligase 2)
- ANTXR1 (ANTXR cell adhesion molecule 1)
- ARHGAP25 (Rho GTPase activating protein 25)
- HOXC4 (homeobox C4)

Set: Inflammation of the eye
